Organism: Danio rerio
Source: FishEnrichr library GO Biological Process GeneRIF
Set type: genes linked to the term through PubMed papers that mention both

Genes (9):
cc2d2a, dvl2, galnt3, lurap1, myo1b, myo1cb, nanog, rab8a, septin7b

Gene set: membrane organization (GO:0061024)
